microRNA set: negative regulation of phosphorylation (GO:0042326)
Species: Mus musculus
Database: miEAA, GO Annotations indirect mature

microRNAs (75):
mmu-miR-29b-3p, mmu-miR-1192, mmu-miR-221-3p, mmu-miR-706, mmu-miR-466k, mmu-miR-19b-3p, mmu-miR-138-5p, mmu-miR-466i-5p, mmu-miR-124-3p, mmu-miR-9-5p, mmu-miR-298-5p, mmu-miR-199a-5p, mmu-miR-684, mmu-miR-222-3p, mmu-miR-294-3p, mmu-miR-291a-3p, mmu-miR-139-5p, mmu-miR-200a-3p, mmu-miR-217-5p, mmu-miR-377-3p, mmu-miR-5101, mmu-miR-759, mmu-miR-804, mmu-miR-329-3p, mmu-miR-495-3p,
mmu-miR-223-3p, mmu-miR-3089-5p, mmu-miR-1195, mmu-miR-3473c, mmu-miR-340-5p, mmu-miR-34b-5p, mmu-miR-5135, mmu-miR-503-5p, mmu-miR-30e-5p, mmu-miR-101a-3p, mmu-miR-504-5p, mmu-miR-494-3p, mmu-miR-363-5p, mmu-miR-466f-3p, mmu-miR-665-3p, mmu-miR-466d-5p, mmu-miR-362-3p, mmu-miR-146b-5p, mmu-miR-130a-3p, mmu-miR-204-5p, mmu-miR-669n, mmu-miR-466l-5p, mmu-miR-34a-5p, mmu-miR-295-3p, mmu-miR-302d-3p,
mmu-miR-129-5p, mmu-miR-148a-3p, mmu-miR-19a-3p, mmu-miR-1199-5p, mmu-miR-342-3p, mmu-miR-7b-5p, mmu-miR-3082-5p, mmu-miR-22-3p, mmu-miR-3099-3p, mmu-miR-592-5p, mmu-miR-709, mmu-miR-758-3p, mmu-miR-17-5p, mmu-miR-466i-3p, mmu-miR-195a-5p, mmu-miR-106b-5p, mmu-miR-876-5p, mmu-miR-491-5p, mmu-miR-291b-3p, mmu-miR-615-5p, mmu-miR-101b-3p, mmu-miR-466n-5p, mmu-miR-10b-5p, mmu-miR-20a-5p, mmu-miR-301b-3p
